microRNA set: GO0051764 actin crosslink formation
Species: Mus musculus
Database: miEAA, miRWalk GO mature

microRNAs (5):
mmu-let-7b-5p mmu-miR-15a-5p mmu-miR-24-3p mmu-miR-340-5p mmu-miR-425-5p
